abnormal semicircular canal morphology
Mus musculus (genes given as human orthologs), Harmonizome dataset MPO Gene-Phenotype Associations

any structural anomaly of the organ of balance composed of three long bony tubes of the labyrinth (Mammalian Phenotype Ontology, MP_0002428)

Link: http://www.informatics.jax.org/searches/Phat.cgi?id=MP:0002428
Set type: phenotype
Association: gene-phenotype associations from phenotyping studies of knockout mice
Measurement: association by various assays depending on phenotype

Genes (53):
BDNF, BMP4, BMP7, CACNG2, CHD7, DLX5, EFNB2, ESPN, EYA1, FGF10, FGF3, FGFR2, FIGN, FOXI1, GATA3, GBX2, GLI3, GRXCR1, HMX2, HMX3, HOXA1, IGF1R, JAG1, KCNJ10, KCNQ1,
LMO4, LMX1A, LOC102723475, LRIG3, MAFB, MCOLN3, MYO6, NAGLU, NR4A3, NTN1, NTRK2, OTOG, OTX1, PAX2, PAX3, POU3F4, POU4F3, SHH, SIX1, SLC12A2, SLC26A4, SLITRK6, SOX2, SRRM4, TBX1,
TBX10, VANGL2, ZEB1
